Organism: Homo sapiens
Source: ChEA3 tissue library, muscle
Content: genes co-expressed with the factor in samples of this tissue

Co-expressed genes (300):
NFIB CHD9 MYO9A HOOK3 LATS1 USP34 MKLN1 APC ELK4 ASH1L AKAP9 PTPN14 VPS13C MON2 SETD2 KMT2C CPLANE1 LRP6 PURA TCF4 NFIA CEP350 HELZ PHC3 MED13
BRD10 ATG2B ITPR2 ZNF782 MYCBP2 ZNF236 ABCA6 INVS UBN2 RALGAPA1 ZBED6 SENP6 NBEAL1 PDS5B ZBTB20 ANKRD12 CDK13 BRWD1 SCAF11 DMXL1 CDC42BPA RBMS3 BDP1 ICE1 BPTF
RAB11FIP1P1 FAT4 ZNF594 TNRC6A UBR5 CRYBG3 DDX6 N4BP2L2 ZNF264 GPATCH2L RIF1 PIKFYVE RFX7 BIRC6 INO80D SYNRG ANKRD17 ZNF507 ATRX BLTP1 ZNF407 TRIP11 ALMS1 BAZ2B MGA
ZNF248 TET2 STAG1 KANSL1 MDN1 ZNF721 PHIP ARFGEF1 RP11-274B21.1 KMT2E ATF7IP TAF1 ATAD2B MLH3 ZNF573 EEA1 ANKRD36C ANKRD36 KANSL1L LNPEP TRIP12 NR2C2 TUT4 KMT2A MED13L
PCDHGA6 WDR7 HECTD4 ZNF559 LIFR VPS13A ROCK2 BRAF MAP3K2 NIPBL C2CD5 NHLRC2 ARID1B BTBD7 ANKAR SYNE1 ASXL2 NCOR1 KAT6A ZNF148 BICRAL PCDHGA5 ZNF280D ZC3H11A VPS13D
USP40 ZBTB37 ICE2 USF3 ATM ZNF780B XIAP ZNF81 ARHGEF12 SPG11 CENPC PCDHGB8P NCOA2 NR3C1 TMEM131 SCAF8 DENND4C DOP1A BNC2 LYST ERCC6L2 MDM4 PHF3 RP11-454F8.2 PLEKHM3
ZNF528 FBXL20 ZNF292 VCPIP1 AGO3 VPS8 GDAP2 MORC3 RP11-1023L17.1 ATXN7 NF1 ZNF568 IHO1 TAS2R30 QSER1 ZNF417 PCDHGA9 TRPM7 THADA RAPGEF6 TSHZ2 CLASP1 LRIG2 RC3H1 ZNF638
SETBP1 YTHDC2 RICTOR XRN1 PCDHGA8 MBD5 RTTN DST NCOA1 FNIP1 HMBOX1 CEP85L BCLAF3 RNF169 ABCA10 TSPYL6 DIAPH2 CAMSAP2 ANKRD36B LRCH3 CARF CNOT6L MARCHF6 TNRC6B SETX
DENND4A LRRC37A2 TMEM14EP SPAG9 GIGYF2 AKAP11 FZD4 DICER1 MIGA1 TRIM13 SMG1P5 MBNL1 NKTR PTPRQ CCDC66 TCP11L2 EBF1 RP11-9J18.1 FANCC TNKS AHCTF1 ZNF577 VPS13B ZNF510 PCDHGB9P
PCF11 ATP8A2P2 RELCH PCM1 SECISBP2L MBNL2 CTD-2540L5.9 ZNF605 PPP6R3 OGT SPATA31G1 DMD ERBIN PDE8A EPC1 WDFY3 POLK PREX2 SP1 PPP1R9A ZNF791 ANO6 INO80 RAD50 SHPRH
ZNF398 NPAT VTI1A SNX13 HIVEP2 HCFC2 CHD6 TATDN2P3 SLC60A2 KCNRG SNRK ADAM20 ZBTB11 NFAT5 AC003989.4 RRP8 ZNF91 DMTF1 HERC1 MAP4K3 LOC100421166 CLOCK ZC3H6 LCOR UTRN
ZNF623 RBM12B ABCC9 INPP5B ZNF283 SCAPER NSD1 ARHGAP10 TMEM131L RNF19A ANKHD1 PCNX1 MKRN5P NAA25 CARINH SMG1P1 DNAH1 LYVE1 ZNF652 CH17-472G23.4 ZDHHC21 RP11-568K15.1 CEP192 UBR2 MLANA

Transcription factor: ZFHX4 (zinc finger homeobox 4)
